Organism: Homo sapiens
Source: Harmonizome dataset CCLE Cell Line Gene CNV Profiles
Set type: cell line
Association: gene-cell line associations by copy number variation of gene across cell lines
Measurement: copy number variation by microarray

High copy number (681):
GRHL1 TENT4B AANAT RHBDF2 PRCD CYGB SNORD1C SNHG16 CERS3 ZNF750 TBCD FN3KRP FN3K RAB40B MIR4316 NOAZFP RNF150 WDR45B SBF2 HEXD CYBC1 NARF FOXK2 RER1 PEX10
LOC344967 OGFOD3 UBE2MP1 CHRNA9 RHOH MIR4802 NSUN7 RBM47 N4BP2 APBB2 SNRPF SEPTIN9 SLC16A3 CSNK1D LINC02167 RNA5SP411 WWP2 UBALD2 QRICH2 NOB1 NQO1 MOB2 MIR1538 TRIM47 TRIM65
MRPL38 UNC13D FBF1 WBP2 NFAT5 SPHK1 RNF157-AS1 IRX3 FOXJ1 CASC16 PRPSAP1 BAIAP2 RNF157 CDRT4 LOC100507351 ENDOV MIR4730 NPTX1 LOC643802 AKTIP ZFHX3 CHMP6 BAIAP2-DT GRB2 CDK3
CEP131 NDUFAF8 TEPSIN SALL1 SRP68 TVP23C TVP23C-CDRT4 LOC100506172 HCCAT5 IRX6 MMP2 UBE2O SGSH SLC26A11 FLJ45079 TOX3 MIR3065 MIR657 MIR1250 MIR338 IRX5 CRNDE CAPNS2 LPCAT2 TEKT3
RPGRIP1L LOC100294362 SLC25A10 MRPL12 RNF213 CYLD NOD2 EVPL SNX20 MIR4738 UNK H3-3B TEN1 TEN1-CDK3 TMEM105 LINC00482 ARL16 SLC38A10 HGS ACOX1 MIR3186 MIR4740 PSMD7 TSPAN10 OXLD1
CCDC137 PDE6G MGAT5B LINC00919 LINC02911 GALK1 SCARNA16 SNHG20 SLC6A2 CES1P2 GLG1 PMP22 OPTN NKD1 SOCS3 LOC642366 MIR636 SRSF2 METTL23 FTO PCDH18 EIF4A3 GAA ACTG1 ITGB4
SAP30BP ERLN NPLOC4 LOC146481 RECQL5 SMIM5 LRRC42 CARD14 RFWD3 FA2H MLKL WDR59 MFSD11 MIR4739 QTGAL ADCY7 BRD7 SYNGR2 AFMID TK1 TBC1D9 IL40 BIRC5 TMEM235 TMC6
TMC8 METRNL LOC649352 ISL1 CHD9 JMJD6 ST6GALNAC1 LGALS3BP CANT1 ENGASE TNRC6C SNORD1A SNORD1B ST6GALNAC2 FSCN2 FAAP100 LOC100130700 HMGB2 HAND2 HAND2-AS1 SCRG1 SAP30 FAT1 HPGD PGS1
MIR4276 ADAM29 SEC14L1 MAP9 NPY2R LINC00290 PDLIM3 CFAP96 ANKRD37 UFSP2 CCDC110 LRP2BP USH1G ENPP7 LOC283914 C1QTNF1-AS1 C1QTNF1 POU4F2 SLC7A11 UCP1 CEP44 FBXO8 MXRA7 GALNT7 LINC00499
GASK1B ELMOD2 CES1P1 MYO15B LLGL2 SLED1 ACSL1 LOC731424 MIR3945 LOC100506122 DNAH17 GUCY1B1 ASIC5 TDO2 GLRA3 STOX2 SPOCK3 FADS6 CBX8 CBX2 LOC339975 TIMP2 CEP295NL NOCT LINC00616
LSM6 LINC01095 SLC10A7 TLR3 AADAT FNIP2 VAC14-AS1 VAC14 CBX4 ZNF827 SCOC-AS1 SCOC CLGN TMEM144 LOC340017 LINC01093 HSP90AA6P HELT TRIML2 ZFP42 TRIML1 ETFDH C4orf46 SPCS3 SPATA4
MGC45800 SPMIP2 TTC29 TLL1 MIR548T MIR3688-2 MIR3688-1 NEK1 SORBS2 RAPGEF2 TRAPPC11 RWDD4 MMAA C4orf51 CASP3 USP36 CENPU CLDN22 CLDN24 RNU6-34P RNU6-33P ING2 LOC389247 CDKN2AIP OR51A4
LOC728175 PPID MGARP NDUFC1 CLCN3 HPF1 MGST2 CCDC40 GNAO1-AS1 LOC283856 FGG FGA FGB EDNRA MAB21L2 SH3RF1 RAB33B SETD7 PALLD WWC2-AS2 CIBAR1P2 MTNR1A CBR4 ASB5 MIR1305
FAM218A TRIM61 WDR17 CFAP97 ABCE1 SLC25A4 ANAPC10 AGA TMEM192 TRIM60 SNX25 LRAT RBM46 MFAP3L SLC7A11-AS1 DCHS2 LOC100506085 ELF2 IL15 MIR4799 NEIL3 SMIM31 NAA15 FLJ38576 TMEM184C
IRF2 F11 DCTD GK3 MIR578 MSMO1 MIR3935 PLRG1 CPNE2 CETP NLRC5 SFRP2 TENM3 GRIA2 HERPUD1 ENPP6 SLC12A3 RXFP1 F11-AS1 RNF175 TLR2 OTUD4 APELA VEGFC ARFIP1
MIR138-2 MAGI1 SMAD1 CYP4V2 KLKB1 ANXA10 MIR548AE2 CES5A GLRB DDX60L APOOP5 GUCY1A1 DCLK2 ANXA2P1 CCDC102A MND1 FHDC1 COQ9 POLR2C DOK4 MT1F MT1B CIAPIN1 CCL17 CYTH1
MT1H MT1IP MT1X MT1G CCL22 CX3CL1 TIGD4 MIR3140 KIFC3 NUP93 TMEM131L TKTL2 NPY5R TMEM154 NPY1R TMA16 ANP32CP CTSO PPWD1 CENPK TRIM2 SLC2A9 IZUMO4 AP3D1 BLTP3B
ARHGAP10 TBC1D16 RGS7BP DDX60 PVALEF MT3 MT4 OGFOD1 NUDT21 AMFR BBS2 MT1A MT1M MT1E MT1L MT1JP MT1DP MT2A ADGRG5 PRMT9 GATB MOB3A PSME3IP1 SPMIP8 WWC2
PRSS48 KATNB1 SREK1 KGD4 MIR4453HG MIR4453 MMP15 USB1 ZNF319 CFAP263 CFAP20 ARL2BP FAM149A SREK1IP1 RSPRY1 KLHL2 GNAO1 HHIP-AS1 DRC7 MKNK2 CPE CNGB1 NAF1 RNF180 HHIP
LOC100303749 USP38 CENPH CCNB1 SLC30A5 SETD6 NDRG4 GINS3 TRAPPC13 TRIM23 SNORA46 SNORA50A PIK3R1 PRSS54 CSNK2A2 FHIP1A SLC38A7 SHISAL2B HTR1A PLLP EMB PARP8 ADGRG3 ADGRG1 PDGFC
SH3D19 SNORD73A CCDC125 GOT2 GPM6A TAF9 RAD17 FBXW7 CDK7 MARCHF1 SGTB ARRDC3 ARRDC3-AS1 POLR3G MBLAC2 LYSMD3 MIR3138 ADAMTS6 SLF1 DIMT1 CNOT1 INPP4B CWC27 LRRC70 TENT2
MIR3660 RPS3A FAM81B NT5C ARMC7 GUSBP5 MAML3 MIR9-2 NLN CCNH MIR4280 POU5F2 RASA1 TMEM161B-DT TMEM161B GPR150 RFESD CD180 CETN3 LINC00920 CDH5 CMYA5 BDP1 ERBIN HSP90AA4P
WDR1 MIR2277 KIF2A AGGF1 CRHBP ZBED3 SNORA47 MIR548I2 ZNF366 IPO11 SNORD138 COX7C NR2F1 ENC1 LINC01554 RHOBTB3 GLRX SPATA9 CDH11 FRG1 NR2F1-AS1 LINC00922 SMARCA5 MARVELD2 MIR548W
ERAP2 NADK MTX3 THBS4 JMY HOMER1 ERAP1 CAST CDH8 MIR9-2HG ARSK BEAN1 DRD5 OTP NCRUPAR F2R S100Z F2RL2 TBCA SCAMP1 RIOK2 MCCC2 LHFPL2 PMCHL2 LIX1
MIR4803 MAP1B PTCD2 MRPS27 MIR4804 TNPO1 ZBED3-AS1 ELL2 MIR3977 SCARNA18 TMEM167A XRCC4 BTF3 FOXD1 DPYD NSA2 GFM2 FREM3 SKIC3 LNPEP ATG10 GYPE SERINC5 MEF2C BHMT2
MIR5003 BHMT PCSK1 POLK POC5 TMEM171 WDR41 ZCCHC9 PDE8B F2RL1 NBPF22P RPS23 ANKRD34B ZFYVE16 FAM151B CRSP8P LOC644936 MIR583 ACOT12 HAPLN1 VCAN UTP15 ANKRA2 TMEM174 GCNT4
FAM169A KIAA0825 SMIM15 MIR4798 DMGDH RGMB-AS1 TSSK1B USP17L4 YTHDC2 AP3B1 ARSB RASGRF2 FAM66A MTRNR2L2 DHFR CARTPT BAHCC1 TSLP ERCC8 MCTP1 ATP6AP1L HTRA3 RBL2 AFAP1-AS1 AFAP1
GRPEL1 FLJ36777 MIR4454 LOC100129931 CFAP184 TADA2B

Low copy number (224):
GPC5, PCID2, PLCXD3, TBX19, SLC25A36, ANPEP, TNFSF13B, MESP2, NALCN-AS1, ARHGAP5, NTRK2, PPM1D, KLF12, LPAR6, SEC11C, CSRP1, LOC400794, LRRC52, SLCO3A1, GALNT17, RAPH1, KLHL1, RFPL4A, SLC38A4, NTNG1,
GFUS, LOC100134317, MPPED2, FRAS1, MAP7, LINC00665, RCBTB2, DCT, OCRL, TGDS, PCSK5, SOX21, GPR180, GPC6-AS2, MIR2681, METTL21C, RAP2A, BIVM-ERCC5, ERCC5, MIR548AS, TEX30, ESRRG, OXGR1, LINC00359, IPO5,
LRTM3, IRS2, MYO16-AS1, DNAJC3, GPC5-AS1, RB1, LINC00460, MIR4705, METTL21EP, TPP2, BIVM, POGLUT2, MBNL2, ING1, PCCA-AS1, ADGRL3, NEDD4L, LIG4, NAXD, CCT8L2, ARGLU1-DT, FGF14-AS2, SLC10A2, MIR4306, MAMDC2,
PDXDC1, TMTC4, ANKRD10, PRECSIT, EFNB2, ARGLU1, BCAS3, DZIP1, ABHD13, CARS2, COL4A2-AS1, SOX1, SUGT1, HNRNPA1L2, LINC00443, FGF14-IT1, FKSG29, MIR623, TEX29, UGGT2, TUBGCP3, SPANXA2-OT1, RNF113B, ZIC2, ZIC5,
CNMD, MIR759, PCDH8, VPS36, CKAP2, UBAC2-AS1, SPACA7, MIR3170, TM9SF2, MCF2L-AS1, MIR17, MIR17HG, MIR19B1, MIR18A, MIR92A1, MIR19A, MIR20A, SLC15A1, F7, F10, MYCBP2-AS1, GPR183, GPR18, OLFM4, DDX3Y,
TPTEP1, ATP11AUN, NDFIP2-AS1, DIS3, LAMP1, CUL4A, ADPRHL1, LINC00379, LINC00410, ACOD1, LINC00343, MARCHF11, SLITRK6, BORA, SPRY2, FBXL3, RBM26, BTF3P11, POU4F1, RBM26-AS1, UBAC2, PROZ, SLITRK1, LINC00433, SLITRK5,
MIR4500, MZT1, NDFIP2, GGACT, GRTP1, PCDH17, PIBF1, KLF5, HS6ST3, ATXN8OS, DCUN1D2, MIR3665, LINC00351, CLN5, LINC00331, OBI1, KCTD12, STK24, LINC00552, SWINGN, ITGBL1, MIR622, DOCK9, LINC00348, MIR4500HG,
SLAIN1, RNU6-64P, LINC00353, GAS6-DT, DIAPH3-AS2, CDC16, UPF3A, MIR1297, LMO7DN, SCEL, GRK1, ATP4B, CCZ1B, LINC00446, PCCA, GAS6-AS1, ST6GAL1, UCHL3, COMMD6, MIR3169, PCDH20, RNU6-69P, DACH1, GAS6, TMEM255B,
RAB20, LINC00559, MYCBP2, DIAPH3-AS1, CHAMP1, SLC9D1, ARHGEF7, MIR5007, LINC00347, LINC00381, CTAGE11P, STIM1, PCDH9-AS3, OR7E156P, LOC100190986, NPIPB3, RASA3, TBC1D4, TDRD3, SLC7A5P2, LINC00558, PCDH9-AS2, RNU6-53P, SMG1P3

Gene list: HLE
Human lens epithelial cell line. (BRENDA Tissue and Enzyme Source Ontology, BTO_0003072)
